Relations of Homo sapiens NINJ2 in MSigDB transcription factor motif sets, through Pathway Commons

NINJ2 has its expression controlled by FOXF2; LEF1; SPI1.